Organism: Caenorhabditis elegans
Source: WormEnrichr library GO Biological Process GeneRIF Predicted zscore
Set type: genes predicted for the term from their co-expression with genes already linked to it

Genes (200):
nfx-1, cpg-1, pup-2, puf-5, pos-1, R10E4.11, brf-1, dgk-4, wago-1, emb-30, gsox-1, crml-1, lotr-1, C32D5.11, ing-3, mes-4, pgap-1, pigt-1, mes-1, lat-1, tres-1, let-711, sqv-5, rbm-12, ZK973.1,
gex-3, wdr-5.3, smc-6, F55A12.5, smc-4, usp-46, vab-1, prom-1, sgo-1, sumv-1, lem-3, hmp-2, nemp-1, Y34D9A.7, ZK688.5, W04A8.6, ced-4, zyg-11, rde-3, samp-1, emb-5, mask-1, T19B4.5, F13B12.6, sur-2,
alg-5, T23B12.6, spn-4, C16C8.12, cbd-1, kin-18, nyn-2, W06B4.1, C50B6.3, parp-1, wee-1.3, trcs-2, ikke-1, usip-1, oma-2, scc-3, ced-9, haps-1, clk-2, D2096.12, nos-1, lex-1, dagl-2, set-14, fsn-1,
C32D5.10, wnk-1, sel-5, F45F2.10, pis-1, tbc-20, puf-6, K09E3.7, mex-1, T24D1.2, icp-1, gon-4, F40F8.11, ceh-58, bltp-2, ppm-1.D, daz-1, C50F2.2, meg-2, F33E11.3, rev-3, citk-2, pig-1, sup-17, egg-3,
abi-1, egl-27, him-1, aap-1, tim-1, glp-1, apr-1, xnd-1, ztf-8, ima-1, orc-1, lin-45, let-526, met-2, cyld-1, rcor-1, M01B12.4, lin-13, ptc-1, mre-11, aka-1, Y50D4C.6, maco-1, cye-1, slfl-5,
rin-1, csk-1, C33A11.2, R119.1, hrpk-2, ced-3, ima-2, rlbp-1, ubr-5, F46B6.5, supr-1, cul-2, zif-1, mex-5, srgp-1, tmem-131, mip-2, mex-6, F33G12.3, cfp-1, gon-14, unc-40, F26G1.1, usp-48, ani-1,
mel-28, mtm-3, npp-7, F23D12.2, xpo-1, sinh-1, gld-3, drsh-1, orc-4, F58G1.2, noca-1, fcho-1, lmbr-1, unc-71, npp-14, par-3, zyg-9, xpf-1, F12F6.1, C09H10.5, ztf-1, rskn-1, meg-1, F53C11.5, sin-3,
car-1, lin-36, picc-1, snpc-4, F48A11.4, rict-1, R04D3.3, C50E3.5, daf-18, pole-1, zipt-11, rig-4, B0511.12, kin-4, D1044.6, F56C9.10, dscc-1, scc-1, ttc-17, hmp-1, T11G6.5, B0019.2, wdr-20, nmy-2, pqn-59

Gene set: phagocytosis, engulfment (GO:0006911)
